carbohydrate catabolic process (GO:0016052)
Caenorhabditis elegans, WormEnrichr library GO Biological Process AutoRIF Predicted zscore

Set type: genes predicted for the term from their co-expression with genes already linked to it

Genes (200):
ran-1, mvb-12, hsp-16.11, Y79H2A.3, dhs-13, znf-474, C52A11.3, dmd-9, nhr-88, vps-29, Y61A9LA.1, spsb-1, T25F10.4, acr-6, osgn-1, unc-26, hsf-1, slrp-1, rgs-4, ZC239.6, tbb-2, daf-4, flp-19, pos-1, asd-1,
daf-5, ulp-4, frh-1, tpk-1, tra-1, flp-11, hsp-16.41, otub-1, let-70, Y49G5B.1, Y106G6H.8, R04E5.8, F58D5.5, C09H10.5, K02D10.4, W08E12.7, rpi-2, hsp-16.48, flp-13, cah-1, C34B4.2, fem-2, saps-1, unc-94, T05C3.2,
F14H3.5, ubc-13, mml-1, kin-4, plin-1, K03B4.2, plst-1, C09G9.1, F30A10.3, gldi-3, ZK112.5, bath-41, daf-18, F48A11.4, aakg-5, tbp-1, F08F3.6, xpo-1, fath-1, CC8.2, rfip-2, daf-19, got-2.2, npr-14, num-1,
nhr-71, T21H3.5, let-92, M01E5.4, Y57G11C.18, tent-5, F25B4.3, fnip-2, rpn-7, smk-1, anat-1, ccm-3, rpt-4, grk-1, pbs-2, gtf-2H2C, pbs-7, F31B9.3, meg-2, mek-1, ckr-2, R06C1.6, mef-2, arrd-19, pyk-1,
C05C10.5, hil-5, rnf-5, toe-4, ubc-9, mtm-3, pbs-5, pde-3, lag-1, wdr-4, M106.3, F34D10.4, F09E5.12, lelo-1, dock-11, hsp-110, Y45G5AL.1, Y73E7A.6, F32D1.7, pigv-1, xbx-5, trcs-2, rict-1, C55B6.1, egl-4,
F01G4.6, orc-2, W02D7.5, nra-1, R107.5, ric-7, K11H12.9, pph-6, nyn-2, sup-17, T28B11.1, nhl-2, K03B4.1, F37A4.6, npr-23, C02F5.13, F54D10.5, nlp-71, tram-1, znf-236, T05C12.8, unc-23, rbm-22, K09H11.9, R05H10.3,
gld-3, F26G5.1, cpna-3, ZK524.4, mnk-1, H14E04.2, sel-11, T03F6.9, gdi-1, crls-1, ZK1010.2, mei-1, E02H4.6, idha-1, pkc-1, pqn-51, nurf-1, T28D9.4, tbx-36, xpo-2, tag-266, coa-7, hsp-16.49, vamp-7, pie-1,
adm-2, T04C9.1, pph-4.2, C47B2.2, efk-1, sur-6, Y43F8B.2, btb-1, hsp-70, zipt-9, W09G3.6, C33E10.4, zer-1, sgt-1, sur-2, Y57G11C.33, ZK632.9, ing-3, F32B5.6, tbc-20, nhr-20, sea-2, M01E5.3, F47D12.9, jmjd-2
